very long-chain fatty acid-CoA ligase activity
Gallus gallus, Gene Ontology annotations

Catalysis of the reaction: a very long-chain fatty acid + ATP + CoA = a very long-chain fatty acyl-CoA + AMP + diphosphate. A very long-chain fatty acid has an aliphatic tail containing more than 22 carbons.

Identifier: GO:0031957
Synonyms: very-long-chain fatty acid-CoA ligase activity; very-long-chain-fatty-acid-CoA ligase activity
Parent terms: is a fatty acid-CoA ligase activity
Aspect: molecular function
Evidence codes: IEA electronic annotation

Genes annotated directly: enables, IEA (6):
- ACSBG1 (acyl-CoA synthetase bubblegum family member 1)
- SLC27A6 (solute carrier family 27 (fatty acid transporter), member 6)
- ACSBG2 (acyl-CoA synthetase bubblegum family member 2)
- SLC27A2 (solute carrier family 27 member 2)
- ACSF3 (acyl-CoA synthetase family member 3)
- ACSL4 (acyl-CoA synthetase long chain family member 4)
